H157
Homo sapiens, Harmonizome dataset DepMap CRISPR Gene Dependency

Oral Cavity Squamous Cell Carcinoma cell line (Cancer Dependency Map)

Link: https://depmap.org/portal/cell_line/ACH-001347
Set type: cell line
Association: gene-cell line associations by sensitivity of cell line to gene knockdown
Measurement: relative cell proliferation

Genes (215):
CHML, EPCIP, SACK1B, DUSP10, DISP2, TICAM2, ADGRE3, RAP1GAP, ZNF317, TSPAN33, IFNA14, KRTAP10-2, SIL1, ASGR1, ADARB1, CST2, PRAMEF1, DRC5, ERICH5, FAM229B, PRSS3, BABAM2, PROKR1, SLC22A12, ZNF835,
SLC35A5, SFTPA2, SLC22A6, GPSM2, BPIFB3, TSC22D3, IFNA21, ANAPC7, CUX2, PLCB3, HNRNPAB, FEM1A, ETV7, PBRM1, PCP2, KSR1, PSG8, CASR, LTB4R2, STXBP1, RAB35, GP9, NKIRAS2, TAGLN3, SOX15,
GRK2, CHUK, TP63, BEST1, KIF22, NGLY1, SLC43A1, HERC2, ADHFE1, KIF15, TMEM250, HHAT, LGI1, IPCEF1, SLF1, PDXDC1, ARMS2, MYL6, OR1M1, SIX3, KCTD5, IQCE, FERMT1, PLAC8, CD69,
VSTM2A, RYR3, WNK4, PAK2, ZNF679, ATPSCKMT, PHKG1, ST3GAL5, GAB1, PTP4A3, SSX7, USHBP1, PLCE1, C6orf132, ZFP41, PLA2G15, STX1A, SLC14A2, CPLX1, ADAMTSL2, MPRIP, NID2, PTPN1, EIF4E2, KRTAP10-1,
ASNSD1, IRF2BP2, MOSPD3, EPS15L1, CDK8, TMEM209, TECPR2, CDC25A, IKBKG, GIT1, SLC38A7, TRAF3IP2, IKBKB, ALOX15, RBM12B, CTNNBIP1, RNF25, MORC2, RNF220, GPR161, GPATCH8, ABRAXAS1, TYW1, CSF1R, LAMA2,
HSPA13, MYT1L, ATMIN, MARK2, OR10Q1, GADL1, CBY1, FAM209B, LARP7, EFNB3, PITRM1, ITIH4, C20orf202, CAMK1G, SALL3, KIAA1614, SMIM5, BARHL1, ITGA10, OR2T5, LGALS9B, HAPLN4, OR7D4, OR2AE1, TNNT2,
GSTA1, NCOA5, KRT74, GALP, TIAL1, ATPAF2, GPR158, CHST8, RARRES2, PLCXD2, KRT10, KRT33A, OR9A2, SNAI2, ATG14, GPATCH3, CTAGE1, LIN37, ARHGEF25, NRSN2, PRKACA, VPS37D, TEKT4, ZNF169, SLC2A4,
CARD9, MTHFSD, TTC36, CTBP2, NAA40, AHNAK2, BRD7, CTRB1, TRAF2, CCL18, IFITM2, HNRNPD, CALB1, TBC1D28, DYNC2I1, SLC26A9, HCN2, EFCAB5, TMEM248, DPH6, LOC391003, LGALS9C, ARID3A, LRRC31, KLHL31,
OOEP, MAP3K7, IFNA7, AP3M2, TBL1XR1, ARHGEF7, CNOT11, TULP1, OTOS, KRTAP4-8, DERL3, IL21, TNF, SCAF8, MTA2
